GO term: circulatory system process
Species: Xenopus tropicalis
Database: Gene Ontology annotations
Description: An organ system process carried out by any of the organs or tissues of the circulatory system. The circulatory system is an organ system that moves extracellular fluids to and from tissue within a multicellular organism.
Identifier: GO:0003013
Parent terms: is a system process
Child terms with annotated genes: heart process (31); vascular process in circulatory system (46); blood circulation (92)
Aspect: biological process
Evidence codes: IEA electronic annotation

Genes annotated directly (2):
- uts2r (urotensin 2 receptor): acts upstream of or within, IEA
- svep1 (sushi, von Willebrand factor type A, EGF and pentraxin domain containing 1): acts upstream of or within, IEA

Further genes annotated to more specific terms (93):
- tjp2 (tight junction protein 2)
- uts2rl3 (urotensin-2 receptor-like 3)
- LOC101733812 (type-1 angiotensin II receptor)
- gper1 (G protein-coupled estrogen receptor 1)
- lnpep (leucyl/cystinyl aminopeptidase)
- edn3 (endothelin-3)
- avpr2c (arginine vasopressin receptor 2C)
- LOC100496654 (uncharacterized LOC100496654)
- adora2b (adenosine A2b receptor)
- sgcd (sarcoglycan delta)
- adra2c (adrenoceptor alpha 2C)
- edn2 (endothelin 2)
- actc1 (actin, alpha, cardiac muscle 1)
- tnni1 (troponin I1, slow skeletal type)
- scn4a (sodium channel, voltage gated, type IV alpha subunit)
- ace (angiotensin I converting enzyme)
- adra1d (adrenoceptor alpha 1D)
- rangrf (RAN guanine nucleotide release factor)
- scn5a (sodium channel, voltage gated, type V alpha subunit)
- ednrb (endothelin receptor type B)
- avpr1b (arginine vasopressin receptor 1B)
- plvap (plasmalemma vesicle associated protein)
- uts2rl2 (urotensin-2 receptor-like 2)
- enpep (glutamyl aminopeptidase)
- LOC116412276
- ednra (endothelin receptor type A)
- adra1b (adrenoceptor alpha 1B)
- avpr1a (arginine vasopressin receptor 1A)
- htr1d (5-hydroxytryptamine (serotonin) receptor 1D, G protein-coupled)
- hrh1 (histamine receptor H1)
- snta1 (syntrophin, alpha 1)
- LOC100485637 (myosin-7)
- tjp1 (tight junction protein 1)
- tnnt2 (troponin T2, cardiac type)
- htr7l (5-hydroxytryptamine (serotonin) receptor 7, adenylate cyclase-coupled like)
- adrb2 (adrenoceptor beta 2)
- tnni2 (troponin I2, fast skeletal type)
- trdn (triadin)
- uts2 (urotensin 2)
- htr7 (5-hydroxytryptamine (serotonin) receptor 7, adenylate cyclase-coupled)
- scn2b (sodium voltage-gated channel beta subunit 2)
- tjp3 (tight junction protein 3)
- nppb (natriuretic peptide B)
- agtr2 (angiotensin II receptor type 2)
- bdkrb2 (bradykinin receptor B2)
- scn2a (sodium channel, voltage gated, type II alpha subunit)
- scn3b (sodium channel, voltage gated, type III beta subunit)
- bmpr2 (bone morphogenetic protein receptor type II)
- agt (angiotensinogen)
- adra1a (adrenoceptor alpha 1A)
- tcap (titin-cap)
- mfsd2a (major facilitator superfamily domain containing 2A)
- agtrap (angiotensin 2 receptor associated protein)
- scn1a (sodium channel, voltage gated, type I alpha subunit)
- kcne1 (potassium channel, voltage gated subfamily E regulatory beta subunit 1)
- myl7 (myosin light chain 7)
- agtr1 (angiotensin II receptor type 1)
- myl4 (myosin light chain 4)
- tac3 (tachykinin precursor 3)
- tnni1.2 (troponin I type 1 (skeletal, slow), gene 2)
- htr1b (5-hydroxytryptamine (serotonin) receptor 1B, G protein-coupled)
- edn1 (endothelin 1)
- oxtr (oxytocin receptor)
- corin (corin, serine peptidase)
- htr2b (5-hydroxytryptamine (serotonin) receptor 2B, G protein-coupled)
- prcp (prolylcarboxypeptidase)
- tnni3 (troponin I3, cardiac type)
- uts2b (urotensin 2B)
- anpep (alanyl aminopeptidase, membrane)
- id2 (inhibitor of DNA binding 2)
- csrp3 (cysteine and glycine rich protein 3)
- scn4b (sodium voltage-gated channel beta subunit 4)
- glp1r (glucagon like peptide 1 receptor)
- npff (neuropeptide FF-amide peptide precursor)
- ace2 (angiotensin converting enzyme 2)
- tbxa2r (thromboxane A2 receptor)
- abcg2 (ATP binding cassette subfamily G member 2 (Junior blood group))
- drd1 (dopamine receptor D1)
- avpr2 (arginine vasopressin receptor 2)
- adm (adrenomedullin)
- sgcg (sarcoglycan gamma)
- sgcz (sarcoglycan zeta)
- myl3 (myosin light chain 3)
- uts2rl (urotensin 2 receptor-like)
- ednrb2 (endothelin receptor B subtype 2)
- htr1a (5-hydroxytryptamine (serotonin) receptor 1A, G protein-coupled)
- scn8a (sodium channel, voltage gated, type VIII alpha subunit)
- myl2 (myosin light chain 2)
- hrh2 (histamine receptor H2)
- ren (renin)
- adrb1 (adrenoceptor beta 1)
- scn3a (sodium channel, voltage gated, type III alpha subunit)
- scn1b (sodium channel, voltage gated, type I beta subunit)
